Organism: Drosophila melanogaster
Source: Alliance of Genome Resources disease annotations
Evidence codes: IEA electronic annotation

Associated genes (1):
- tkv (thickveins): implicated via orthology, IEA based on BMPR1B (Hsa)

Disease: brachydactyly type A1D
A brachydactyly type A1 that has material basis in heterozygous mutation in the BMPR1B gene on chromosome 4q22.
Identifier: DOID:0110978
Synonyms: BDA1D; brachydactyly type A1, D
Parent terms: is a brachydactyly type A1; is a genetic disease
